# RNA polymerase I complex

Organism: Aspergillus nidulans FGSC A4
Source: Gene Ontology annotations
Aspect: cellular component
Evidence codes: IBA biological aspect of ancestor; IEA electronic annotation

RNA polymerase I, one of three nuclear DNA-directed RNA polymerases found in all eukaryotes, is a multisubunit complex; typically it produces rRNAs. Two large subunits comprise the most conserved portion including the catalytic site and share similarity with other eukaryotic and bacterial multisubunit RNA polymerases. The remainder of the complex is composed of smaller subunits (generally ten or more), some of which are also found in RNA polymerase III and others of which are also found in RNA polymerases II and III. Although the core is competent to mediate ribonucleic acid synthesis, it requires additional factors to select the appropriate template.

Genes annotated directly (3):
- ANIA_02283 (DNA-directed RNA polymerase I subunit RPA49): part of, IBA
- ANIA_02747 (DNA-directed RNA polymerase core subunit RPO26): part of, IBA
- ANIA_11406 (Rpo12/RPC10 RNA polymerase subunit family protein): part of, IBA

Genes annotated directly: part of, IBA; IEA (8):
ANIA_10970 ANIA_09102 ANIA_11183 ANIA_02415 ANIA_00192 ANIA_03933 ANIA_06558 ANIA_00752

Identifier: GO:0005736
Synonyms: DNA-directed RNA polymerase I complex
Parent terms: is a DNA-directed RNA polymerase complex; is a nuclear protein-containing complex; part of nucleolus
